Transcription factor: ZNF541 (zinc finger protein 541)
Species: Homo sapiens
Database: ChEA3 tissue library, hematopoietic
Content: genes co-expressed with the factor in samples of this tissue

Co-expressed genes (300):
RP11-274J7.3, OR10G9, SLC10A5P1, KRT18P1, RP11-643A5.1, AC062016.3, RPS26P24, SERPINA6, TINAG, C1DP4, RP11-510I21.1, RP1-20N2.7, E2F6P3, SULT1C2P2, MLKL, RPSAP65, KLF17P2, OR10A3, CIB4, RP11-322E11.6, GOLGA8K, GMPPB, PGAM4P2, OR4K11P, HSPE1P9,
MTND2P11, RP11-142I2.1, RP13-36G14.3, PVR, LA16C-60G3.5, IGSF8, NCAPGP2, RP1-261G23.4, CDK18, CBLC, KRT8P24, MRPS36P1, CECR2, EIF5AP2, CTC-518B2.8, GRB7, GAPDHP45, PHB1P13, RNF44, NCKAP5L, KRT16P6, UBE2V1P9, KCNK4, UBTFL5, COQ4,
INTS11, MTCO2P15, KRT6A, KRT5, KRT17, KRT14, KRT7, IFT27, KRT6B, LAMB3, NLRP3P1, PKP1, MCFD2P1, EGFR, ITGB4, SAA1, S100A14, RNPEP, MRPL55, GJB3, LAMC2, ITGB6, SERPINB5, PTHLH, CTD-2146O16.1,
SLC8A2, BAG3, LCE3D, KB-1562D12.2, FOXE3, RP11-432I13.6, IMPA1P1, SFN, TNS4, RXRG, KRT19, LRSAM1, S100A2, IL1A, SERPINB3, FGFBP1, ADGRF4, TRIM29, COL17A1, C1orf116, PHKA1P1, SAA2-SAA4, USP17L23, VTA1P1, LAMA3,
OR2H1, DEFB106A, H3P36, CDX4, RP13-225O21.5, RP11-427E4.1, RP11-443C10.3, CKMT1A, CDY11P, RP5-884M20.4, HMGN2P4, NDUFS5P6, NRP1, CHST4, LL22NC03-24A12.8, FGF1, SPACA1, AC234582.1, RSPO4, RP11-54J7.2, NDUFB3, PHF20L1, RP11-799D4.1, AP000859.4, PPIAP1,
RP13-157F18.2, CLDN1, SNAI2, CKMT1B, TCP11X2, LRRC3B, OR7E85P, SPSB1, OR2P1P, AC080002.1, ABHD17AP9, CTD-2503O16.3, RP11-42L13.3, TPST2P1, BRS3, IRF2BP1, UNC13B, FAT2, OR10J4, SPRR1B, OR10Q2P, TACSTD2, FOXE1, ALDH1A3, MTHFD2P3,
OR1AC1P, RPS21P8, GAGE12E, RP11-72I18.1, BNIP3P3, OR5M3, RP11-347H15.1, AC152010.1, RP11-377H23.1, PABPC1P6, LL22NC03-23C6.15, SSX19P, CUBNP2, AC087163.2, KRTAP10-3, TP63, S100A7, RAB25, TOE1, DSP, OR5B2, RP11-440D17.1, RPS26P45, RP11-72M10.7, RP11-815D16.1,
CYP2C61P, PERP, AC087499.7, OR2AQ1P, RP1-321E8.5, CTA-221G9.10, RP11-147B8.2, RP11-158N24.1, SMARCE1P1, SH2D5, SEMA3F, SERPINA4, OTX2P1, RP11-172C16.5, RP4-800O15.3, ST7L, C1QL1, NTF4, RP11-61D1.2, TFAP2A, GJA10, EPHA2, ABCA12, RP1-191J18.65, SLC30A5,
MAGEA5P, OR4A47, RP5-1128N12.2, CT47A7, KARS1P1, CH507-42P11.2, MTCO3P15, CTD-2503O16.1, RP11-383G10.1, NMRAL1, BOD1P1, SNAPC4, CHCHD1, ANXA8, SACK1H, F3, RP11-1003J3.1, BNC1, MTCL2, PERM1, ZNF407, RP11-72J9.1, PLCH2, KRT18P20, MED24,
CSF3, RP11-507D14.4, OR7G1, IFNA4, NKX2-8, POLR2M, KLF5, XIRP2, BCL9L, COX6B1P7, PCNPP3, FOXL2NB, OR6E1P, DACT2, GSTT4, VDAC2P3, RGS21, CT45A7, CHST3, ARHGEF16, IER5, ZNF589, ANXA8L1, TUBB8P7, PDE6C,
RP11-807H22.6, RP11-357J22.1, RP11-168J5.2, KRT6C, MMP10, IFNA2, MTCO2P9, NIPAL4, MST1R, FHOD3, MIA2, EGLN1P1, RINT1, RSL1D1, GUSBP10, ERRFI1, GJB5, CTC-327F10.1, KCNS1, RP11-393N21.1, MTND4P7, TGFA, RPL3L, TRIML1, VSIG2,
MET, ITGA6, C19orf33, SDC4, RHPN2, FBXO2, SBSN, PMEPA1, PYROXD1, CIDEA, CEP170B, AHNAK2, TACC1P1, GJB2, AC104651.2, TENT5B, ARHGEF10, IGLV10-67, VWA3A, AC018442.1, RP11-586E1.1, RABEPKP1, KLK14, SOX15, AMYP1
